Organism: Homo sapiens
Source: ChEA3 tissue library, retina
Content: genes co-expressed with the factor in samples of this tissue

Co-expressed genes (300):
MYO15A, IKZF4, SYT5, DCX, SYT4, EPHB1, GPC2, NCALD, SCHIP1, KLF7, BCL7A, GALNT8, ARMCX4, NOVA2, CHRNA7, DISP2, PLEKHA6, NAGK, ST8SIA2, SERTM2, DRAXIN, FNDC5, BHMT, SLC6A2, LRRC55,
HRC, CBLN2, POU2F2, ELAVL3, ONECUT2, SHISA6, STMN2, FAM227A, ONECUT1, MLLT11, ISLR2, STMN4, L3MBTL1, SBK1, CACNA1E, WDR72, SYT7, NKAIN1, XKR7, SCUBE3, NXF4, CPNE9, CHRNA1, ZNF286B, KLHL35,
CRABP1, PPP1R1A, PDE10A, GSDMB, GRK3, ABAT, PHACTR3, CACNG4, FBN3, PRRT2, POU6F2, NHLH1, SETD4, SCN11A, DZANK1, KCNK10, GAP43, NSG1, TTLL9, TVP23A, CEP41, DNAJB5, NTRK1, SOX3, DACH2,
SERAC1, SEC61A2, PARP6, SEZ6L, LRRC74BNL, FAR2P2, SLC4A8, KRT9, GRM2, CD200, TMEM169, TMEM121B, JAKMIP2, HCN3, ZNF423, SHISA7, CACNA1A, EBF3, FYN, CHRNB3, FRRS1L, XKR4, GREB1, DPYSL5, TFAP2D,
RFPL4B, EBF1, TUBA1A, TACC2, PSD2, TMSB15A, NOVA1, ISL1, CD24, SIMC1, VANGL2, PDZD7, ARL10, ZC4H2, GPR173, INA, KIF5C, FSTL4, TEKT1, HS3ST5, LLNLF-187D8.1, FGFBP3, ANGPT4, HUNK, ELAVL2,
ZNF382, MTCO3P43, DCDC1, R3HDM1, PRR3, MSANTD3-TMEFF1, PTCH1, SEMA6A, C14orf132, CACNB3, REEP1, C2orf80, AC024560.3, EOMES, CDK5R1, FXYD6, GNG2, OLFM1, ZC3H8, S1PR3, ZNF439, CRMP1, NCBP3, AKR1C2, ROBO2,
IRX2, CELF5, ATOH7, AGPAT4, SLC6A5, XPR1, ADAM11, OR10T2, CDH7, ZNF585A, C12orf56, PAK1, RND2, ASXL3, FAXC, P2RX3, INSRR, OSGEP, RNF10P1, NHLH2, LINC02210, ARK2C, RUNDC3B, SLC7A3, ZNF445,
FAM131B, ZNF334, CDH20, ASGR1, LSAMP, NIPSNAP3B, SSTR2, PGM2L1, HEMK1, SLC37A1, LY6G5B, GREB1L, CBFA2T2, RAB2B, ATAT1, RABL2A, ZCCHC12, ZNF793, ZNF521, RUFY2, SIT1, MAPK10, RABL2B, ZCCHC18, AS3MT,
SKIDA1, NCAN, ZNF431, SHD, HCRT, DNMT3B, CCNA1, HERC2P9, CPXM1, RPAIN, LPAR2, FAM238B, LMBR1L, YPEL1, KRABD5, IQCN, GDAP1L1, RTN1, CIBAR2, CRIPAK, WSB1, DRC8, ZSWIM5, CHODL, GFOD2,
PROCA1, KIRREL2, RCOR2, NTRK3, HECW1, RP11-506B6.7, FRMD7, ZNF605, CTC-278L1.1, CNR1, AVIL, MACROH2A2, FOXN4, ELAVL4, IGFBPL1, C17orf75, FHDC1, MEIS3, PTPRO, LGR5, SEPTIN7P2, PBX2, INSM1, CLEC4G, SVBP,
FGF9, PIK3R3, NECAB2, ZBTB8A, HMGCS1, SEMA3G, ZNF224, RPH3A, ZNF548, OLIG2, KLF8, AKR1C1, SEPTIN3, GALP, MSH5, CUX2, KCNQ2, POGZ, WASF1, PLCXD1, GTF2IRD2, RP11-363G10.3, STMN1, KLHL14, KLHL1,
TUBGCP4, HYDIN2, GNG8, DNAH10OS, CNIH2, SLC18A2, RP11-111M22.2, TMSB15B, NPIPA1, SIM1, MTND5P1, KIN, SCD5, NUDT11, ATL1, POU4F1, ZNF785, TAC1, SRGAP3, DACT3, DNAI2, FGF13, NUDT10, KIAA0408, ZNF826P

Transcription factor: ONECUT3 (one cut homeobox 3)
